Organism: Homo sapiens
Source: Orphanet rare diseases and associated genes

Associated genes (1):
- MECP2 (methyl-CpG binding protein 2): disease-causing germline mutation(s) (loss of function), PMID:18477000 PMID:20301670

Disease: MECP2-related severe neonatal encephalopathy
Severe neonatal-onset encephalopathy with microcephaly is a rare monogenic disease with epilepsy characterized by neonatal-onset encephalopathy, microcephaly, severe developmental delay or absent development, breathing abnormalities (including central hypoventilation and/or respiratory insufficiency), intractable seizures, abnormal muscle tone and involuntary movements. Early death is usual.
Identifier: ORPHA:209370
Parent terms: is a Neonatal/infantile-onset epilepsy syndrome; is a Monogenic disease with epilepsy
